Organism: Homo sapiens
Source: Harmonizome dataset Pathway Commons Protein-Protein Interactions
Set type: interacting protein
Association: protein-protein associations from low-throughput or high-throughput protein-protein interaction data
Measurement: association by data aggregation

Genes (11):
- APOE (apolipoprotein E)
- CLTC (clathrin heavy chain)
- EPS15 (epidermal growth factor receptor pathway substrate 15)
- ITSN1 (intersectin 1)
- LAPTM5 (lysosomal protein transmembrane 5)
- RNF11 (ring finger protein 11)
- TFAP2A (transcription factor AP-2 alpha)
- TUBA1B (tubulin alpha 1b)
- UBC (ubiquitin C)
- UBQLN2 (ubiquilin 2)
- YWHAG (tyrosine 3-monooxygenase/tryptophan 5-monooxygenase activation protein gamma)

Set: EPN2
epsin 2. This gene encodes a protein which interacts with clathrin and adaptor-related protein complex 2, alpha 1 subunit. The protein is found in a brain-derived clathrin-coated vesicle fraction and localizes to the peri-Golgi region and the cell periphery. The protein is thought to be involved in clathrin-mediated endocytosis. Alternate splicing of this gene results in multiple transcript variants encoding different isoforms. [provided by RefSeq, Jul 2008] (NCBI Entrez Gene Database, 22905)
Link: http://www.ncbi.nlm.nih.gov/gene/22905
